Cell type: B progenitor cell, Bone marrow
Species: Homo sapiens
Database: CellMarker 2.0
Papers: MYC Promotes Bone Marrow Stem Cell Dysfunction in Fanconi Anemia. Cell stem cell 2020 (PMID 32997960)
Tissue: Bone marrow
Condition: normal

Marker genes (1):
- LTB (lymphotoxin beta): experiment (PMID 32997960)
